RPSAP8 (Homo sapiens): relations recorded in curated interaction databases

RPSAP8 interacts with EWSR1 (BioGRID) [PMID 24999758].